CREBBP (Homo sapiens): relations recorded in MSigDB transcription factor motif sets

CREBBP has its expression controlled by ELF1; HSF1; LMO2; MYOD1; NFE2L1; NR3C1; PAX4; TCF3.